# TGBC11TKB

Organism: Homo sapiens
Source: Harmonizome dataset GDSC Cell Line Gene Expression Profiles
Set type: cell line
Association: gene-cell line associations by differential expression of gene across cell lines
Measurement: gene expression by microarray

A immortal human stomach-derived cell line cell that has the characteristics: Japanese gastric cancer, lymph node metastated. (Cell Line Ontology, CLO_0050801)

High expression (91):
SIM2, GATA4, RPS6KC1, PIWIL1, PLA2G4A, HEATR3, EXOSC7, SBNO1, RAD54B, SLC6A20, CLOCK, MRPL19, SRSF9, NR2C1, PKM, ALPG, DLAT, TWF1, CCNT2, RNF126, SLCO1B3, PRPF39, PIK3C2A, GIPC2, ODAM,
ATP5F1B, SLC2A6, TBX3, PPARG, CMAS, GPD1L, HSD17B12, PLA2G3, GCC2, LIMS1, NAA30, TENM2, CDH12, TRPC7, ACSL1, TNFSF9, NAB1, NMU, KCTD3, ALDOC, ARHGAP6, ATP5F1C, UST, SLC13A4, ZCCHC14,
RFX7, NDUFS1, EIF4E, EMC8, BDNF, DENND4C, AGL, RAB33B, MTA2, CLPX, HHCM, ISOC1, UGT8, ABCG2, CALCRL, PPP1R12A, MAN1A1, INSIG1, NTS, CYP1A2, GAN, PLA2G12A, DEPDC1, BAG4, WSB2,
BMP4, SMCHD1, LDLR, COXFA4L2, CCN6, NTRK2, ATN1, SOS1, TSEN2, CIAPIN1, CLK1, CBFB, BPNT1, RCOR1, PDSS1, MAD2L1

Low expression (229):
PJA1, ACADM, AMZ2, ESD, UBQLN2, BCORL1, SCMH1, MTMR9, MAGED2, KIFAP3, TCEAL1, SLC23A2, CYP24A1, IMPDH1, PPP1R11, CACYBP, EFHC1, PCDHA10, AGA, ZBTB10, PPP1R3D, EPM2AIP1, FADS1, MYO5A, KLHL23,
ZNF571, MYH10, NOD1, ARHGAP10, SEC31A, WASF1, FBRS, RHOBTB3, ADAMTSL4, MED15, MLH1, FCHSD2, CROT, GTPBP8, TP53TG1, SHROOM2, RCAN2, LSP1, GTF2H4, RPP21, HDHD5, TOGARAM1, NETO2, TBC1D19, ATP6V0E2,
PPP2R3A, TUT4, PRRG1, ATRN, AGK, CDK20, RRAGD, RRAGB, TPST1, GBE1, APEX2, CLEC11A, ZFP69B, SLC38A1, PRNP, ALDH5A1, QKI, ABCF1, EVC, ADCY3, ZNF157, EID1, EMID1, LCMT2, PCDHB1,
CXCL12, INSL5, CAP2, PCTP, ZSCAN26, ACAA2, CCDC91, BCAS3, HSPA6, GGH, ZKSCAN4, USP13, NEDD4, TUBA1A, IFT56, PRKCH, MRPL24, TCEAL2, MDC1, PRKD3, CHFR, ELOVL5, BBS10, TCN1, ATOSB,
TPM2, LDHB, ADGRG3, TACC1, PRDM13, TRIB3, SCRN1, KRABD4, BTN3A1, CDC42EP3, TFPT, STRADA, RECQL, DNAJC4, FNBP1, CIDEC, NSG1, MYL4, MAGEB4, ABCC5, YIPF1, TXNRD3, ALDH1B1, RETN, NLRP1,
DHRS12, POU3F2, PCLO, MARK1, FKBP15, MEF2D, FBN1, RDX, NRIP3, NR3C1, DHX16, ZNF408, ETV1, GNE, GABBR1, GPLD1, WHRN, LY96, REEP1, PMM1, PFN2, STC2, PROS1, PRKACB, B3GAT3,
THBS4, HSPA12A, BTN2A2, ZNF573, ZAP70, NRN1, CHST7, STMN3, POT1, ZNF512B, TRIM27, GRB14, ASIC1, PGLYRP4, SRPRB, PMVK, GNL1, ZNF175, HOMER1, IMPACT, GPR137, PIK3R5, ORAI2, GPR25, CCDC15,
SEMA7A, CHRNA2, FHL3, HLTF, CASQ1, CHST10, LTB4R2, HSPA4L, MCC, IFFO1, DMC1, APH1B, STOML1, NANOG, SLCO2A1, DCTN3, ZNF140, INPP5F, CD247, CYP2F1, RASGRP1, HHEX, ZMAT5, IFNA13, GAS2,
DLX4, ZSCAN9, TRIO, TCEA2, ULBP2, THADA, ECE2, SMO, BMP10, ZNF33B, MRPS33, CDK14, ANKRD1, PURA, TRPV6, MOS, TSPAN9, TESK1, OR7E24, MAGED1, TAS2R9, KIF5C, CCL18, FOXC2, SLC30A3,
SPCS2, SLC16A7, ITIH5, DET1
